Organism: Homo sapiens
Source: miEAA, NPInter precursor

microRNAs (1):
- hsa-mir-451a

microRNA set: RAB7L1
